Organism: Homo sapiens
Source: Enrichr library DisGeNET
Set type: genes associated with a disease
Resource: https://www.disgenet.org

Genes (43):
ACAD8, ANTXR2, C5, CCL2, CCL5, CD46, CFB, CFH, CFI, CRP, CYP24A1, CYP27B1, FOXO1, GATA3, GEM, HLA-B, HLA-DRB1, HNRNPH3, IL10, IL17A, IL1B, IL2, IL23R, IL2RA, IRF5,
KIR3DL1, LOC105369230, MICA, MIR182, PELI1, PRDM6, PSMB9, PTPN22, RBM45, SERPINA1, SERPING1, SOD2, STAT4, TLR2, TLR4, TNF, TNFSF15, TRAF5

Set: Acute anterior uveitis
